# solute:sodium symporter activity

Organism: Drosophila melanogaster
Source: Gene Ontology annotations
Aspect: molecular function
Evidence codes: IDA direct assay; IGI genetic interaction

Enables the transfer of a solute or solutes from one side of a membrane to the other according to the reaction: solute(out) + Na+(out) = solute(in) + Na+(in).

Genes annotated directly (4):
- rumpel (rumpel): enables, IGI with bumpel, UniProtKB:Q1EHB4, bumpel, UniProtKB:Q8BYF6 PMID:34897385
- kumpel (kin of rumpel): enables, IGI with rumpel, bumpel PMID:34897385
- bumpel (brother of rumpel): enables, IGI with rumpel, UniProtKB:Q1EHB4, rumpel, UniProtKB:Q8BYF6 PMID:34897385
- NKCC (sodium potassium chloride cotransporter): enables, IDA PMID:35150868

Further genes annotated to more specific terms (37):
CG15279, CG43066, Smvt, CG31904, Eaat2, CG4476, NAAT1, CG10804, CNT1, Ndae1, List, GC2, Vmat, CG33296, GC1, prt, Eaat1, Ntl, CG13795, CG13793, SerT, Gat, ChT, GlyT, dmGlut,
DAT, Ncc69, CG13796, NaPi-III, CG13794, CG8850, bdg, blot, CG6293, CG1698, CNT2, ine

Identifier: GO:0015370
Parent terms: is a sodium ion transmembrane transporter activity; is a solute:monoatomic cation symporter activity
Child terms with annotated genes: amino acid:sodium symporter activity (24); choline:sodium symporter activity (1); neurotransmitter:sodium symporter activity (11); organic acid:sodium symporter activity (15); D-glucose:sodium symporter activity (1); nucleoside:sodium symporter activity (2); sodium:phosphate symporter activity (2); sodium:bicarbonate symporter activity (1); potassium:sodium symporter activity (2); monoatomic anion:sodium symporter activity (7)
